Disease: Inflammatory neuropathy
Species: Homo sapiens
Database: DisGeNET, all sources
UMLS: C0270933
Class: Disease or Syndrome

Score below 0.1, mostly text-mined (19):
PMP22, IL10, MPZ, RNMT, NFASC, CD28, CNTN1, EDN1, GJB1, IL6, CXCL8, CXCL10, NCAM1, CLDN5, TNF, SH2D2A, POSTN, SH3TC2, MIR132
